Gene set: OVMANA
Species: Homo sapiens
Database: Enrichr library DepMap WG CRISPR Screens Broad CellLines 2019
Set type: genes whose CRISPR knockout reduces the fitness of a cancer cell line
Resource: https://depmap.org/

Genes (423):
TRAPPC9, WAPL, ILK, CEBPB, ADNP, MRPS2, PRAMEF17, PIGW, PRPF39, ARF1, RRAGC, BET1, WASHC3, KCNJ4, SDHAF1, NAA30, SYVN1, MON2, UBAP2L, PARD3, DHX38, CIZ1, CEACAM6, CASS4, ECT2L,
TAF12, SLC2A1, GOLGA8N, BPTF, HTT, HNRNPF, CA5A, SSH2, CTSF, FMO1, MAEA, PRUNE1, MRPL58, OXA1L, UQCR10, ZBTB7B, RBSN, C16orf86, CSNK2A1, HS6ST1, RFK, FITM1, CDH1, COXFA4, ENY2,
PALB2, NSD1, ARHGAP23, NDUFS1, TMT1A, NDUFC2, RBM33, CDC25B, TEAD4, RHPN2, HRH3, MRM3, EEIG1, SLBP, MBD3L2, PIK3CA, COQ7, EGLN1, SH3RF2, UBE2S, RHBDF2, DLG5, ATXN7L3, CYP4F2, COX19,
NDST1, SLX9, NDUFA10, CENPP, MED15, FAAP24, KLF16, AGO2, ASH1L, MZF1, CEP68, DDRGK1, ZNF638, B3GALT6, SOCS3, PSMD9, KRTAP10-9, DDX39B, SPNS1, ZFP57, ZGPAT, GABPB1, WDR59, WWTR1, OST4,
RBX1, CD2BP2, EEF1E1, MRPL22, PIGO, CTNNA1, COX10, RREB1, AKT2, TFAP2C, COA5, MAP2K7, NDUFV2, AHCYL1, LST1, UVRAG, KLHL12, TGIF1, FLII, STK11, ICMT, DPPA3, ABT1, RRAGA, VPS16,
NDUFC1, SPG21, STAMBP, ZSWIM7, CCNE1, RAB11A, PRKCZ, CARM1, TADA2B, CRTC3, OSBP, SLC3A2, KRTAP4-7, PARD6B, MPV17L, PRKAR2A, KDM1A, ARID1B, MTERF4, MBNL1, VPS52, H2AC17, DROSHA, ACOT4, NDUFA5,
ZFAND5, RNASEH2A, ITGA3, ARID2, PSG8, EP300, MED31, SEC24A, MRM2, PDE12, SMARCA4, CRB3, ZNF629, MED25, CASC3, FOXM1, AP3B1, COX18, RIMKLB, TTLL11, OPRL1, ESPN, USE1, PDS5A, RELA,
BRPF1, UMPS, RBFOX2, NAGLU, NR0B2, TRIP12, H4C3, SLC27A4, ZNF335, KRT18, CLPTM1, TUBG2, IER3IP1, BHLHE40, ACD, STEAP3, FOSL2, PXN, B4GALT7, BCAN, TGFBR3L, IDH3A, CMIP, PALM, CYB5R4,
MGAT1, KCTD10, KXD1, IPPK, KIAA1143, TGFBRAP1, SECISBP2L, MAPKAP1, TFAP2A, TADA1, FAM229A, IGSF3, PNISR, DNAJC16, LIN54, MRPL1, ARHGEF7, IFNLR1, MPP3, PRKACA, PTGIS, ERBB2, COX11, ZNF91, VAC14,
HNRNPA0, CPT1B, SLC1A5, IQCC, PEX26, NDUFS7, PAX8, FBXO11, VPS4B, ATP5F1A, FANCF, OR3A3, TBP, PIAS1, SHE, ZC3H3, ZZZ3, CDC42SE1, OGDH, RAB10, SCAF1, PEX14, VPS39, NEMF, PFAS,
ZC3H13, VPS8, RAB8B, TLE1, UBE2G2, ADSS2, UXS1, LAMTOR1, ARHGAP29, DMKN, NFKB2, KPNA6, EIF5AL1, FASTKD4, PEX6, LSM10, MECOM, TMEM167A, C19orf25, ATF7IP, RANBP10, OGFOD1, KCNK5, HCRTR1, MYB,
MDM2, OSBPL9, TAF5L, EGLN2, PIGP, FSAF1, EAF1, TRIT1, UQCC3, EFR3A, BRAT1, GGN, ITPKC, UQCC2, ELOF1, GLRX3, VPS54, EHBP1L1, CAMLG, RBM38, OGFR, ITPK1, TINAGL1, FPGS, SSB,
DPPA2, H2BC3, AARSD1, CRAMP1, IPO5, TPM4, TPBGL, VPS45, DIDO1, WDR48, COG7, PIGV, DACT3, ZC3H11A, H1-4, UBE2J1, TAF3, CYP4F11, CTDSPL2, PEX1, NDUFB5, E2F1, PIK3R2, DPH1, SGPP1,
DERL2, FH, RFFL, TREML2, APOC1, ATP6V0A1, DHRS4, PCMTD2, COX6B1, SMG8, HNF1B, EXOC2, PSMF1, PRP4K, APC, DOLPP1, POLR1G, DERL1, TAF6L, SLC39A10, RPUSD4, MED24, SP2, XPR1, KIDINS220,
SLC71A1, E2F3, UQCC1, PYURF, VPS72, NAMPT, AP1G2, JPH4, ITIH4, ASF1B, CARD10, LGALS14, NDUFS8, RNASE13, CLK2, EID2, EIF3J, CDH26, WDTC1, PABIR1, PDE4D, NFYA, ATP5PB, DNMT1, SUPT20H,
DPPA5, BECN1, LIN52, NDUFB9, HSBP1, SAMD4A, PPME1, FUT2, MASP2, CAPS, NDUFB3, CCNL2, GON4L, CHTF18, PDCD6IP, NT5C, TMEM127, TTF1, HNRNPCL1, SLC35B2, WDR88, PEX5, KLF5, INA, GTF2F1,
WDR54, CLPX, RBM18, COX4I1, NUBPL, PRR7, MAML2, MATR3, TRMT61B, GPR137C, SP1, NDUFA3, SMARCC1, OR8A1, MSL1, KAT2A, SULT2B1, SBNO2, RBM4, TRIR, XYLT2, NAA40, ADAR
